Organism: Homo sapiens
Source: Harmonizome dataset GeneRIF Biological Term Annotations
Set type: biological term
Association: gene-biological term associations from literature-supported statements describing functions of genes
Measurement: association by literature curation

Genes (20):
SIRT1, EP300, KAT6B, PTGS1, CLOCK, BAZ2A, PLAGL1, CREBBP, EPAS1, MORF4L1, ACACA, PRKAB1, TP53, FIBCD1, KAT8, ACACB, MLYCD, GABPA, NR1I2, CHRNE

Gene list: acetyl
